# DPF2 (double PHD fingers 2) (part 3 of 7)

Organism: Homo sapiens
Source: GTRD 20.06
Method: at least one ChIP-seq meta-cluster of the factor in the promoter, -1000 to +100 bp from the transcription start site

Bound genes, continued:
ENSG00000227799, ENSG00000227803, ENSG00000227813, ENSG00000227925, ENSG00000227946, ENSG00000227959, ENSG00000228007, ENSG00000228027, ENSG00000228043, ENSG00000228044, ENSG00000228111, ENSG00000228144, ENSG00000228175, ENSG00000228201, ENSG00000228236, ENSG00000228242, ENSG00000228261, ENSG00000228265, ENSG00000228274, ENSG00000228275, ENSG00000228288, ENSG00000228289, ENSG00000228293, ENSG00000228318, ENSG00000228323,
ENSG00000228327, ENSG00000228328, ENSG00000228350, ENSG00000228393, ENSG00000228404, ENSG00000228420, ENSG00000228432, ENSG00000228481, ENSG00000228485, ENSG00000228506, ENSG00000228512, ENSG00000228624, ENSG00000228626, ENSG00000228639, ENSG00000228667, ENSG00000228687, ENSG00000228709, ENSG00000228750, ENSG00000228782, ENSG00000228791, ENSG00000228801, ENSG00000228814, ENSG00000228816, ENSG00000228839, ENSG00000228848,
ENSG00000228903, ENSG00000228917, ENSG00000228918, ENSG00000228933, ENSG00000228938, ENSG00000228956, ENSG00000229048, ENSG00000229097, ENSG00000229122, ENSG00000229143, ENSG00000229162, ENSG00000229204, ENSG00000229228, ENSG00000229289, ENSG00000229291, ENSG00000229388, ENSG00000229400, ENSG00000229401, ENSG00000229407, ENSG00000229437, ENSG00000229539, ENSG00000229582, ENSG00000229647, ENSG00000229652, ENSG00000229666,
ENSG00000229672, ENSG00000229703, ENSG00000229715, ENSG00000229766, ENSG00000229782, ENSG00000229792, ENSG00000229862, ENSG00000229927, ENSG00000229931, ENSG00000229947, ENSG00000229999, ENSG00000230021, ENSG00000230091, ENSG00000230092, ENSG00000230124, ENSG00000230138, ENSG00000230140, ENSG00000230155, ENSG00000230183, ENSG00000230185, ENSG00000230212, ENSG00000230216, ENSG00000230258, ENSG00000230290, ENSG00000230309,
ENSG00000230310, ENSG00000230313, ENSG00000230385, ENSG00000230415, ENSG00000230438, ENSG00000230457, ENSG00000230478, ENSG00000230555, ENSG00000230585, ENSG00000230595, ENSG00000230603, ENSG00000230612, ENSG00000230621, ENSG00000230630, ENSG00000230641, ENSG00000230647, ENSG00000230658, ENSG00000230695, ENSG00000230710, ENSG00000230729, ENSG00000230731, ENSG00000230789, ENSG00000230820, ENSG00000230832, ENSG00000230866,
ENSG00000230882, ENSG00000230910, ENSG00000230955, ENSG00000230980, ENSG00000230990, ENSG00000231027, ENSG00000231154, ENSG00000231160, ENSG00000231169, ENSG00000231170, ENSG00000231188, ENSG00000231207, ENSG00000231210, ENSG00000231236, ENSG00000231265, ENSG00000231292, ENSG00000231294, ENSG00000231304, ENSG00000231369, ENSG00000231392, ENSG00000231424, ENSG00000231441, ENSG00000231467, ENSG00000231468, ENSG00000231471,
ENSG00000231513, ENSG00000231544, ENSG00000231547, ENSG00000231566, ENSG00000231584, ENSG00000231703, ENSG00000231747, ENSG00000231764, ENSG00000231770, ENSG00000231793, ENSG00000231799, ENSG00000231802, ENSG00000231808, ENSG00000231840, ENSG00000231856, ENSG00000231881, ENSG00000231909, ENSG00000231916, ENSG00000231920, ENSG00000231978, ENSG00000231991, ENSG00000232022, ENSG00000232065, ENSG00000232096, ENSG00000232098,
ENSG00000232104, ENSG00000232117, ENSG00000232118, ENSG00000232174, ENSG00000232202, ENSG00000232208, ENSG00000232212, ENSG00000232259, ENSG00000232298, ENSG00000232412, ENSG00000232422, ENSG00000232480, ENSG00000232486, ENSG00000232504, ENSG00000232546, ENSG00000232599, ENSG00000232624, ENSG00000232698, ENSG00000232725, ENSG00000232734, ENSG00000232743, ENSG00000232756, ENSG00000232768, ENSG00000232807, ENSG00000232857,
ENSG00000232879, ENSG00000232909, ENSG00000232912, ENSG00000232947, ENSG00000232963, ENSG00000232983, ENSG00000233038, ENSG00000233058, ENSG00000233098, ENSG00000233117, ENSG00000233124, ENSG00000233155, ENSG00000233203, ENSG00000233225, ENSG00000233236, ENSG00000233246, ENSG00000233275, ENSG00000233292, ENSG00000233318, ENSG00000233327, ENSG00000233396, ENSG00000233410, ENSG00000233438, ENSG00000233456, ENSG00000233491,
ENSG00000233509, ENSG00000233529, ENSG00000233547, ENSG00000233613, ENSG00000233626, ENSG00000233643, ENSG00000233664, ENSG00000233672, ENSG00000233684, ENSG00000233695, ENSG00000233720, ENSG00000233723, ENSG00000233730, ENSG00000233766, ENSG00000233780, ENSG00000233797, ENSG00000233806, ENSG00000233825, ENSG00000233858, ENSG00000233937, ENSG00000233975, ENSG00000233980, ENSG00000234062, ENSG00000234076, ENSG00000234104,
ENSG00000234174, ENSG00000234193, ENSG00000234232, ENSG00000234233, ENSG00000234261, ENSG00000234279, ENSG00000234336, ENSG00000234350, ENSG00000234494, ENSG00000234502, ENSG00000234509, ENSG00000234537, ENSG00000234569, ENSG00000234571, ENSG00000234614, ENSG00000234626, ENSG00000234663, ENSG00000234678, ENSG00000234690, ENSG00000234699, ENSG00000234758, ENSG00000234761, ENSG00000234784, ENSG00000234811, ENSG00000234814,
ENSG00000234927, ENSG00000234967, ENSG00000235013, ENSG00000235020, ENSG00000235021, ENSG00000235035, ENSG00000235042, ENSG00000235058, ENSG00000235084, ENSG00000235115, ENSG00000235141, ENSG00000235151, ENSG00000235159, ENSG00000235181, ENSG00000235189, ENSG00000235214, ENSG00000235237, ENSG00000235243, ENSG00000235297, ENSG00000235319, ENSG00000235354, ENSG00000235361, ENSG00000235408, ENSG00000235494, ENSG00000235497,
ENSG00000235501, ENSG00000235513, ENSG00000235549, ENSG00000235617, ENSG00000235689, ENSG00000235734, ENSG00000235790, ENSG00000235813, ENSG00000235888, ENSG00000235910, ENSG00000235911, ENSG00000235924, ENSG00000235944, ENSG00000235945, ENSG00000235988, ENSG00000236008, ENSG00000236021, ENSG00000236035, ENSG00000236056, ENSG00000236068, ENSG00000236153, ENSG00000236200, ENSG00000236208, ENSG00000236235, ENSG00000236255,
ENSG00000236269, ENSG00000236307, ENSG00000236333, ENSG00000236352, ENSG00000236394, ENSG00000236456, ENSG00000236514, ENSG00000236519, ENSG00000236527, ENSG00000236591, ENSG00000236617, ENSG00000236643, ENSG00000236658, ENSG00000236677, ENSG00000236703, ENSG00000236741, ENSG00000236751, ENSG00000236807, ENSG00000236848, ENSG00000236894, ENSG00000236908, ENSG00000236953, ENSG00000237004, ENSG00000237021, ENSG00000237025,
ENSG00000237092, ENSG00000237118, ENSG00000237126, ENSG00000237137, ENSG00000237138, ENSG00000237139, ENSG00000237166, ENSG00000237193, ENSG00000237234, ENSG00000237268, ENSG00000237273, ENSG00000237298, ENSG00000237301, ENSG00000237329, ENSG00000237352, ENSG00000237436, ENSG00000237438, ENSG00000237517, ENSG00000237525, ENSG00000237557, ENSG00000237590, ENSG00000237601, ENSG00000237643, ENSG00000237728, ENSG00000237753,
ENSG00000237775, ENSG00000237835, ENSG00000237854, ENSG00000237879, ENSG00000237892, ENSG00000237940, ENSG00000237945, ENSG00000237947, ENSG00000237980, ENSG00000238018, ENSG00000238045, ENSG00000238058, ENSG00000238123, ENSG00000238132, ENSG00000238166, ENSG00000238199, ENSG00000238221, ENSG00000238266, ENSG00000238268, ENSG00000238279, ENSG00000238287, ENSG00000238290, ENSG00000238755, ENSG00000239293, ENSG00000239332,
ENSG00000239523, ENSG00000239552, ENSG00000239556, ENSG00000239614, ENSG00000239719, ENSG00000239828, ENSG00000239899, ENSG00000239911, ENSG00000239944, ENSG00000239969, ENSG00000239985, ENSG00000240050, ENSG00000240063, ENSG00000240216, ENSG00000240429, ENSG00000240477, ENSG00000240535, ENSG00000240579, ENSG00000240708, ENSG00000240875, ENSG00000241146, ENSG00000241228, ENSG00000241362, ENSG00000241383, ENSG00000241416,
ENSG00000241690, ENSG00000241721, ENSG00000241738, ENSG00000241907, ENSG00000241990, ENSG00000242073, ENSG00000242142, ENSG00000242147, ENSG00000242154, ENSG00000242162, ENSG00000242244, ENSG00000242308, ENSG00000242337, ENSG00000242365, ENSG00000242444, ENSG00000242735, ENSG00000242736, ENSG00000242756, ENSG00000242759, ENSG00000243024, ENSG00000243193, ENSG00000243276, ENSG00000243280, ENSG00000243300, ENSG00000243368,
ENSG00000243440, ENSG00000243491, ENSG00000243494, ENSG00000243501, ENSG00000243766, ENSG00000243832, ENSG00000243864, ENSG00000244036, ENSG00000244039, ENSG00000244061, ENSG00000244086, ENSG00000244167, ENSG00000244283, ENSG00000244286, ENSG00000244292, ENSG00000244300, ENSG00000244301, ENSG00000244513, ENSG00000244541, ENSG00000244560, ENSG00000244573, ENSG00000244619, ENSG00000244627, ENSG00000244649, ENSG00000244879,
ENSG00000245059, ENSG00000245281, ENSG00000245322, ENSG00000245468, ENSG00000245526, ENSG00000245552, ENSG00000245694, ENSG00000245750, ENSG00000245904, ENSG00000245910, ENSG00000245958, ENSG00000246100, ENSG00000246250, ENSG00000246263, ENSG00000246323, ENSG00000246334, ENSG00000246560, ENSG00000246596, ENSG00000246877, ENSG00000246889, ENSG00000246982, ENSG00000247199, ENSG00000247317, ENSG00000247324, ENSG00000247373,
ENSG00000247699, ENSG00000247735, ENSG00000247844, ENSG00000248015, ENSG00000248092, ENSG00000248101, ENSG00000248121, ENSG00000248161, ENSG00000248222, ENSG00000248235, ENSG00000248275, ENSG00000248278, ENSG00000248334, ENSG00000248397, ENSG00000248458, ENSG00000248493, ENSG00000248503, ENSG00000248515, ENSG00000248538, ENSG00000248539, ENSG00000248578, ENSG00000248682, ENSG00000248693, ENSG00000248727, ENSG00000248740,
ENSG00000248794, ENSG00000248821, ENSG00000248846, ENSG00000248909, ENSG00000248949, ENSG00000248986, ENSG00000248993, ENSG00000248996, ENSG00000249019, ENSG00000249049, ENSG00000249069, ENSG00000249085, ENSG00000249141, ENSG00000249175, ENSG00000249189, ENSG00000249207, ENSG00000249209, ENSG00000249240, ENSG00000249249, ENSG00000249253, ENSG00000249262, ENSG00000249264, ENSG00000249312, ENSG00000249333, ENSG00000249334,
ENSG00000249372, ENSG00000249406, ENSG00000249407, ENSG00000249572, ENSG00000249590, ENSG00000249599, ENSG00000249650, ENSG00000249673, ENSG00000249679, ENSG00000249740, ENSG00000249755, ENSG00000249773, ENSG00000249776, ENSG00000249786, ENSG00000249840, ENSG00000249881, ENSG00000249888, ENSG00000249898, ENSG00000250061, ENSG00000250091, ENSG00000250115, ENSG00000250129, ENSG00000250156, ENSG00000250159, ENSG00000250195,
ENSG00000250202, ENSG00000250222, ENSG00000250244, ENSG00000250264, ENSG00000250299, ENSG00000250309, ENSG00000250346, ENSG00000250349, ENSG00000250362, ENSG00000250381, ENSG00000250488, ENSG00000250496, ENSG00000250508, ENSG00000250599, ENSG00000250600, ENSG00000250622, ENSG00000250629, ENSG00000250634, ENSG00000250636, ENSG00000250644, ENSG00000250654, ENSG00000250727, ENSG00000250762, ENSG00000250770, ENSG00000250815,
ENSG00000250900, ENSG00000250906, ENSG00000250938, ENSG00000250971, ENSG00000251003, ENSG00000251015, ENSG00000251026, ENSG00000251079, ENSG00000251131, ENSG00000251151, ENSG00000251161, ENSG00000251288, ENSG00000251298, ENSG00000251301, ENSG00000251317, ENSG00000251322, ENSG00000251396, ENSG00000251431, ENSG00000251435, ENSG00000251445, ENSG00000251484, ENSG00000251508, ENSG00000251516, ENSG00000251526, ENSG00000251535,
ENSG00000251537, ENSG00000251675, ENSG00000251682, ENSG00000252011, ENSG00000252139, ENSG00000252211, ENSG00000252284, ENSG00000252409, ENSG00000252410, ENSG00000252461, ENSG00000252550, ENSG00000252719, ENSG00000252839, ENSG00000253102, ENSG00000253105, ENSG00000253111, ENSG00000253120, ENSG00000253125, ENSG00000253133, ENSG00000253181, ENSG00000253186, ENSG00000253217, ENSG00000253227, ENSG00000253234, ENSG00000253242,
ENSG00000253269, ENSG00000253320, ENSG00000253355, ENSG00000253374, ENSG00000253379, ENSG00000253390, ENSG00000253394, ENSG00000253395, ENSG00000253396, ENSG00000253445, ENSG00000253477, ENSG00000253535, ENSG00000253543, ENSG00000253549, ENSG00000253552, ENSG00000253582, ENSG00000253603, ENSG00000253618, ENSG00000253623, ENSG00000253630, ENSG00000253633, ENSG00000253669, ENSG00000253695, ENSG00000253698, ENSG00000253702,
ENSG00000253712, ENSG00000253720, ENSG00000253823, ENSG00000253852, ENSG00000253882, ENSG00000253887, ENSG00000253917, ENSG00000253981, ENSG00000254027, ENSG00000254042, ENSG00000254067, ENSG00000254091, ENSG00000254111, ENSG00000254119, ENSG00000254140, ENSG00000254240, ENSG00000254262, ENSG00000254275, ENSG00000254286, ENSG00000254310, ENSG00000254333, ENSG00000254363, ENSG00000254450, ENSG00000254456, ENSG00000254483,
ENSG00000254536, ENSG00000254552, ENSG00000254610, ENSG00000254621, ENSG00000254635, ENSG00000254638, ENSG00000254644, ENSG00000254678, ENSG00000254687, ENSG00000254692, ENSG00000254699, ENSG00000254706, ENSG00000254732, ENSG00000254762, ENSG00000254779, ENSG00000254780, ENSG00000254786, ENSG00000254791, ENSG00000254842, ENSG00000254854, ENSG00000254860, ENSG00000254871, ENSG00000254887, ENSG00000254929, ENSG00000254974,
ENSG00000254979, ENSG00000255045, ENSG00000255050, ENSG00000255054, ENSG00000255065, ENSG00000255073, ENSG00000255104, ENSG00000255121, ENSG00000255136, ENSG00000255139, ENSG00000255144, ENSG00000255159, ENSG00000255198, ENSG00000255236, ENSG00000255254, ENSG00000255267, ENSG00000255286, ENSG00000255299, ENSG00000255300, ENSG00000255308, ENSG00000255339, ENSG00000255390, ENSG00000255400, ENSG00000255422, ENSG00000255432,
ENSG00000255439, ENSG00000255443, ENSG00000255471, ENSG00000255497, ENSG00000255507, ENSG00000255508, ENSG00000255513, ENSG00000255517, ENSG00000255518, ENSG00000255519, ENSG00000255563, ENSG00000255568, ENSG00000255585, ENSG00000255606, ENSG00000255641, ENSG00000255663, ENSG00000255679, ENSG00000255760, ENSG00000255790, ENSG00000255819, ENSG00000255835, ENSG00000255872, ENSG00000255899, ENSG00000255921, ENSG00000255958,
ENSG00000255966, ENSG00000255968, ENSG00000255992, ENSG00000256004, ENSG00000256007, ENSG00000256028, ENSG00000256030, ENSG00000256073, ENSG00000256083, ENSG00000256100, ENSG00000256128, ENSG00000256164, ENSG00000256206, ENSG00000256210, ENSG00000256287, ENSG00000256311, ENSG00000256377, ENSG00000256407, ENSG00000256448, ENSG00000256464, ENSG00000256500, ENSG00000256514, ENSG00000256540, ENSG00000256566, ENSG00000256591,
ENSG00000256594, ENSG00000256627, ENSG00000256632, ENSG00000256640, ENSG00000256646, ENSG00000256681, ENSG00000256803, ENSG00000256825, ENSG00000256837, ENSG00000256843, ENSG00000256861, ENSG00000256950, ENSG00000256951, ENSG00000256966, ENSG00000256972, ENSG00000256987, ENSG00000257052, ENSG00000257065, ENSG00000257097, ENSG00000257129, ENSG00000257135, ENSG00000257155, ENSG00000257193, ENSG00000257221, ENSG00000257252,
ENSG00000257303, ENSG00000257327, ENSG00000257336, ENSG00000257341, ENSG00000257345, ENSG00000257379, ENSG00000257390, ENSG00000257433, ENSG00000257477, ENSG00000257488, ENSG00000257489, ENSG00000257497, ENSG00000257569, ENSG00000257649, ENSG00000257681, ENSG00000257718, ENSG00000257720, ENSG00000257725, ENSG00000257767, ENSG00000257800, ENSG00000257808, ENSG00000257818, ENSG00000257830, ENSG00000257839, ENSG00000257878,
ENSG00000257883, ENSG00000257906, ENSG00000257921, ENSG00000257924, ENSG00000257935, ENSG00000257953, ENSG00000258017, ENSG00000258048, ENSG00000258051, ENSG00000258072, ENSG00000258082, ENSG00000258086, ENSG00000258101, ENSG00000258104, ENSG00000258130, ENSG00000258168, ENSG00000258186, ENSG00000258215, ENSG00000258224, ENSG00000258230, ENSG00000258256, ENSG00000258285, ENSG00000258311, ENSG00000258325, ENSG00000258352,
ENSG00000258359, ENSG00000258376, ENSG00000258380, ENSG00000258384, ENSG00000258404, ENSG00000258417, ENSG00000258427, ENSG00000258446, ENSG00000258457, ENSG00000258465, ENSG00000258476, ENSG00000258503, ENSG00000258529, ENSG00000258531, ENSG00000258539, ENSG00000258552, ENSG00000258568, ENSG00000258569, ENSG00000258599, ENSG00000258605, ENSG00000258620, ENSG00000258623, ENSG00000258633, ENSG00000258636, ENSG00000258658,
ENSG00000258665, ENSG00000258666, ENSG00000258674, ENSG00000258677, ENSG00000258689, ENSG00000258691, ENSG00000258704, ENSG00000258711, ENSG00000258728, ENSG00000258752, ENSG00000258754, ENSG00000258777, ENSG00000258790, ENSG00000258793, ENSG00000258851, ENSG00000258863, ENSG00000258881, ENSG00000258897, ENSG00000258924, ENSG00000258941, ENSG00000258955, ENSG00000258957, ENSG00000258998, ENSG00000258999, ENSG00000259003,
ENSG00000259023, ENSG00000259053, ENSG00000259054, ENSG00000259059, ENSG00000259060, ENSG00000259066, ENSG00000259068, ENSG00000259080, ENSG00000259084, ENSG00000259088, ENSG00000259098, ENSG00000259115, ENSG00000259130, ENSG00000259132, ENSG00000259155, ENSG00000259160, ENSG00000259164, ENSG00000259171, ENSG00000259205, ENSG00000259215, ENSG00000259231, ENSG00000259242, ENSG00000259251, ENSG00000259265, ENSG00000259269,
ENSG00000259273, ENSG00000259275, ENSG00000259280, ENSG00000259288, ENSG00000259315, ENSG00000259316, ENSG00000259319, ENSG00000259347, ENSG00000259348, ENSG00000259349, ENSG00000259354, ENSG00000259370, ENSG00000259372, ENSG00000259375, ENSG00000259380, ENSG00000259404, ENSG00000259409, ENSG00000259424, ENSG00000259441, ENSG00000259467, ENSG00000259474, ENSG00000259522, ENSG00000259557, ENSG00000259564, ENSG00000259577,
ENSG00000259579, ENSG00000259595, ENSG00000259609, ENSG00000259641, ENSG00000259642, ENSG00000259664, ENSG00000259685, ENSG00000259687, ENSG00000259700, ENSG00000259709, ENSG00000259712, ENSG00000259717, ENSG00000259753, ENSG00000259775, ENSG00000259784, ENSG00000259786, ENSG00000259788, ENSG00000259826, ENSG00000259827, ENSG00000259843, ENSG00000259863, ENSG00000259867, ENSG00000259943, ENSG00000259953, ENSG00000259984,
ENSG00000260000, ENSG00000260005, ENSG00000260007, ENSG00000260018, ENSG00000260057, ENSG00000260081, ENSG00000260093, ENSG00000260101, ENSG00000260123, ENSG00000260148, ENSG00000260156, ENSG00000260170, ENSG00000260173, ENSG00000260213, ENSG00000260219, ENSG00000260233, ENSG00000260249, ENSG00000260274, ENSG00000260281, ENSG00000260282, ENSG00000260285, ENSG00000260338, ENSG00000260342, ENSG00000260350, ENSG00000260352,
ENSG00000260404, ENSG00000260411, ENSG00000260430, ENSG00000260441, ENSG00000260443, ENSG00000260475, ENSG00000260479, ENSG00000260493, ENSG00000260498, ENSG00000260519, ENSG00000260526, ENSG00000260537, ENSG00000260565, ENSG00000260572, ENSG00000260608, ENSG00000260641, ENSG00000260650, ENSG00000260657, ENSG00000260669, ENSG00000260714, ENSG00000260729, ENSG00000260735, ENSG00000260764, ENSG00000260774, ENSG00000260778,
ENSG00000260803, ENSG00000260806, ENSG00000260828, ENSG00000260851, ENSG00000260861, ENSG00000260874, ENSG00000260927, ENSG00000261017, ENSG00000261029, ENSG00000261045, ENSG00000261067, ENSG00000261071, ENSG00000261092, ENSG00000261147, ENSG00000261202, ENSG00000261215, ENSG00000261220, ENSG00000261227, ENSG00000261242, ENSG00000261259, ENSG00000261348, ENSG00000261349, ENSG00000261416, ENSG00000261423, ENSG00000261427,
ENSG00000261431, ENSG00000261437, ENSG00000261471, ENSG00000261485, ENSG00000261487, ENSG00000261514, ENSG00000261522, ENSG00000261553, ENSG00000261575, ENSG00000261595, ENSG00000261606, ENSG00000261635, ENSG00000261691, ENSG00000261717, ENSG00000261759, ENSG00000261832, ENSG00000261884, ENSG00000261886, ENSG00000262001, ENSG00000262097, ENSG00000262099, ENSG00000262304, ENSG00000262420, ENSG00000262495, ENSG00000262539,
ENSG00000262583, ENSG00000262587, ENSG00000262633, ENSG00000262651, ENSG00000262660, ENSG00000262681, ENSG00000262703, ENSG00000262728, ENSG00000262810, ENSG00000262879, ENSG00000262920, ENSG00000263020, ENSG00000263063, ENSG00000263212, ENSG00000263293, ENSG00000263307, ENSG00000263366, ENSG00000263370, ENSG00000263585, ENSG00000263620, ENSG00000263627, ENSG00000263648, ENSG00000263682, ENSG00000263709, ENSG00000263748,
ENSG00000263809, ENSG00000263873, ENSG00000263884, ENSG00000263917, ENSG00000263934, ENSG00000264031, ENSG00000264057, ENSG00000264066, ENSG00000264070, ENSG00000264148, ENSG00000264187, ENSG00000264289, ENSG00000264300, ENSG00000264404, ENSG00000264488, ENSG00000264527, ENSG00000264538, ENSG00000264545, ENSG00000264659, ENSG00000264772, ENSG00000264845, ENSG00000264860, ENSG00000264914, ENSG00000264920, ENSG00000265008,
ENSG00000265028, ENSG00000265257, ENSG00000265293, ENSG00000265316, ENSG00000265342, ENSG00000265401, ENSG00000265428, ENSG00000265451, ENSG00000265469, ENSG00000265690, ENSG00000265758, ENSG00000265794, ENSG00000265798, ENSG00000265818, ENSG00000265888, ENSG00000266202, ENSG00000266256, ENSG00000266304, ENSG00000266306, ENSG00000266373, ENSG00000266441, ENSG00000266501, ENSG00000266527, ENSG00000266718, ENSG00000266824,
ENSG00000266865, ENSG00000266904, ENSG00000266913, ENSG00000266929, ENSG00000266950, ENSG00000266955, ENSG00000266960, ENSG00000266969, ENSG00000267001, ENSG00000267002, ENSG00000267022, ENSG00000267036, ENSG00000267047, ENSG00000267059, ENSG00000267082, ENSG00000267110, ENSG00000267121, ENSG00000267140, ENSG00000267142, ENSG00000267144, ENSG00000267145, ENSG00000267146, ENSG00000267174, ENSG00000267179, ENSG00000267185,
ENSG00000267228, ENSG00000267239, ENSG00000267261, ENSG00000267265, ENSG00000267268, ENSG00000267278, ENSG00000267280, ENSG00000267282, ENSG00000267287, ENSG00000267299, ENSG00000267314, ENSG00000267318, ENSG00000267321, ENSG00000267322, ENSG00000267325, ENSG00000267332, ENSG00000267334, ENSG00000267335, ENSG00000267340, ENSG00000267360, ENSG00000267375, ENSG00000267376, ENSG00000267385, ENSG00000267395, ENSG00000267416,
ENSG00000267422, ENSG00000267446, ENSG00000267475, ENSG00000267477, ENSG00000267484, ENSG00000267487, ENSG00000267517, ENSG00000267518, ENSG00000267519, ENSG00000267530, ENSG00000267532, ENSG00000267552, ENSG00000267581, ENSG00000267582, ENSG00000267583, ENSG00000267591, ENSG00000267594, ENSG00000267598, ENSG00000267604, ENSG00000267629, ENSG00000267634, ENSG00000267676, ENSG00000267699, ENSG00000267717, ENSG00000267733,
ENSG00000267737, ENSG00000267740, ENSG00000267750, ENSG00000267764, ENSG00000267778, ENSG00000267827, ENSG00000267852, ENSG00000267858, ENSG00000267905, ENSG00000267952, ENSG00000267980, ENSG00000267986, ENSG00000267990, ENSG00000268061, ENSG00000268107, ENSG00000268133, ENSG00000268149, ENSG00000268157, ENSG00000268173, ENSG00000268186, ENSG00000268230, ENSG00000268267, ENSG00000268364, ENSG00000268400, ENSG00000268575,
ENSG00000268595, ENSG00000268643, ENSG00000268729, ENSG00000268742, ENSG00000268744, ENSG00000268750, ENSG00000268758, ENSG00000268784, ENSG00000268804, ENSG00000268849, ENSG00000268858, ENSG00000268870, ENSG00000268889, ENSG00000269014, ENSG00000269019, ENSG00000269038, ENSG00000269054, ENSG00000269107, ENSG00000269110, ENSG00000269139, ENSG00000269145, ENSG00000269243, ENSG00000269303, ENSG00000269307, ENSG00000269352,
ENSG00000269403, ENSG00000269460, ENSG00000269476, ENSG00000269516, ENSG00000269533, ENSG00000269546, ENSG00000269547, ENSG00000269580, ENSG00000269588, ENSG00000269590, ENSG00000269622, ENSG00000269646, ENSG00000269680, ENSG00000269749, ENSG00000269800, ENSG00000269859, ENSG00000269921, ENSG00000269939, ENSG00000269954, ENSG00000269961, ENSG00000269968, ENSG00000270024, ENSG00000270069, ENSG00000270084, ENSG00000270136,
ENSG00000270149, ENSG00000270177, ENSG00000270202, ENSG00000270269, ENSG00000270299, ENSG00000270316, ENSG00000270330, ENSG00000270332, ENSG00000270343, ENSG00000270344, ENSG00000270367, ENSG00000270419, ENSG00000270513, ENSG00000270578, ENSG00000270591, ENSG00000270604, ENSG00000270607, ENSG00000270652, ENSG00000270673, ENSG00000270753, ENSG00000270761, ENSG00000270775, ENSG00000270780, ENSG00000270798, ENSG00000270811,
ENSG00000270846, ENSG00000270856, ENSG00000270872, ENSG00000270896, ENSG00000270954, ENSG00000270982, ENSG00000271002, ENSG00000271018, ENSG00000271022, ENSG00000271040, ENSG00000271048, ENSG00000271086, ENSG00000271099, ENSG00000271100, ENSG00000271109, ENSG00000271200, ENSG00000271220, ENSG00000271333, ENSG00000271335, ENSG00000271361, ENSG00000271380, ENSG00000271414, ENSG00000271418, ENSG00000271443, ENSG00000271474,
ENSG00000271483, ENSG00000271484, ENSG00000271495, ENSG00000271536, ENSG00000271538, ENSG00000271576, ENSG00000271616, ENSG00000271680, ENSG00000271714, ENSG00000271727, ENSG00000271741, ENSG00000271779, ENSG00000271784, ENSG00000271849, ENSG00000271853, ENSG00000271855, ENSG00000271857, ENSG00000271888, ENSG00000271918, ENSG00000271938, ENSG00000271949, ENSG00000271980, ENSG00000271991, ENSG00000272057, ENSG00000272081,
ENSG00000272086, ENSG00000272104, ENSG00000272146, ENSG00000272162, ENSG00000272172, ENSG00000272192, ENSG00000272195, ENSG00000272259, ENSG00000272269, ENSG00000272273, ENSG00000272274, ENSG00000272277, ENSG00000272282, ENSG00000272374, ENSG00000272384, ENSG00000272410, ENSG00000272438, ENSG00000272446, ENSG00000272459, ENSG00000272502, ENSG00000272523, ENSG00000272524, ENSG00000272525, ENSG00000272562, ENSG00000272617,
ENSG00000272645, ENSG00000272647, ENSG00000272657, ENSG00000272662, ENSG00000272663, ENSG00000272677, ENSG00000272679, ENSG00000272692, ENSG00000272693, ENSG00000272710, ENSG00000272721, ENSG00000272734, ENSG00000272741, ENSG00000272752, ENSG00000272762, ENSG00000272772, ENSG00000272801, ENSG00000272822, ENSG00000272834, ENSG00000272853, ENSG00000272865, ENSG00000272869, ENSG00000272888, ENSG00000272894, ENSG00000272911,
ENSG00000272916, ENSG00000272921, ENSG00000272931, ENSG00000272967, ENSG00000272969, ENSG00000272980, ENSG00000273004, ENSG00000273009, ENSG00000273015, ENSG00000273046, ENSG00000273047, ENSG00000273049, ENSG00000273084, ENSG00000273129, ENSG00000273137, ENSG00000273154, ENSG00000273155, ENSG00000273184, ENSG00000273189, ENSG00000273217, ENSG00000273249, ENSG00000273257, ENSG00000273269, ENSG00000273270, ENSG00000273272,
ENSG00000273297, ENSG00000273299, ENSG00000273331, ENSG00000273341, ENSG00000273345, ENSG00000273432, ENSG00000273433, ENSG00000273444, ENSG00000273472, ENSG00000273485, ENSG00000273509, ENSG00000273537, ENSG00000273571, ENSG00000273596, ENSG00000273654, ENSG00000273658, ENSG00000273674, ENSG00000273677, ENSG00000273720, ENSG00000273734, ENSG00000273750, ENSG00000273763, ENSG00000273812, ENSG00000273961, ENSG00000274086,
ENSG00000274154, ENSG00000274167, ENSG00000274259, ENSG00000274269, ENSG00000274322, ENSG00000274430, ENSG00000274547, ENSG00000274562, ENSG00000274605, ENSG00000274732, ENSG00000274760, ENSG00000274798, ENSG00000274817, ENSG00000274823, ENSG00000274922, ENSG00000275069, ENSG00000275084, ENSG00000275103, ENSG00000275198, ENSG00000275372, ENSG00000275386, ENSG00000275406, ENSG00000275419, ENSG00000275468, ENSG00000275502,
ENSG00000275515, ENSG00000275559, ENSG00000275585, ENSG00000275613, ENSG00000275630, ENSG00000275645, ENSG00000275646, ENSG00000275674, ENSG00000275693, ENSG00000275834, ENSG00000275908, ENSG00000275942, ENSG00000275948, ENSG00000276074, ENSG00000276087, ENSG00000276089, ENSG00000276100, ENSG00000276116, ENSG00000276141, ENSG00000276208, ENSG00000276302, ENSG00000276413, ENSG00000276418, ENSG00000276470, ENSG00000276496,
ENSG00000276528, ENSG00000276576, ENSG00000276609, ENSG00000276678, ENSG00000276685, ENSG00000276718, ENSG00000276784, ENSG00000276805, ENSG00000276991, ENSG00000277035, ENSG00000277072, ENSG00000277108, ENSG00000277112, ENSG00000277129, ENSG00000277142, ENSG00000277192, ENSG00000277324, ENSG00000277427, ENSG00000277444, ENSG00000277460, ENSG00000277465, ENSG00000277466, ENSG00000277469, ENSG00000277511, ENSG00000277524
